Organism: Rattus norvegicus
Source: Gene Ontology annotations
Aspect: molecular function
Evidence codes: IBA biological aspect of ancestor; IEA electronic annotation; ISO sequence orthology; ISS sequence or structural similarity

Genes annotated directly (1):
- Arsk (arylsulfatase family, member K): enables, IEA; ISS; IBA; ISO

GO term: glucuronate-2-sulfatase activity
Catalysis of the hydrolysis of the 2-sulfate groups of the 2-O-sulfo-D-glucuronate residues of chondroitin sulfate, heparin and heparitin sulfate.
Identifier: GO:0015024
Synonyms: glucuronate-2-sulphatase activity
Parent terms: is a sulfuric ester hydrolase activity
